Organism: Homo sapiens
Source: DSigDB
Evidence: text mining of abstracts

Genes named with it (2):
- MAOB (monoamine oxidase B): PMID 22467201, 20394758, 20394758, 20394758, 20394758
- SLC6A3 (solute carrier family 6 member 3): PMID 20808542, 21924247, 22055010, 20692323, 21255131, 20450160

Compound: BARBITURIC ACID
